Relations of Homo sapiens REPIN1 in curated interaction databases, through Pathway Commons

REPIN1 interacts with AURKAIP1 (IntAct/BioGRID) [PMID 29568061]; BAZ1B (BioGRID) [PMID 24981860]; BCAN (BioGRID) [PMID 26186194, 33961781]; BMI1 (BioGRID) [PMID 24457600]; BRD7 (BioGRID) [PMID 30940648]; BRPF3 (BioGRID) [PMID 31753913]; CAND1 (BioGRID) [PMID 21145461]; CDC23 (IntAct/BioGRID) [PMID 26496610]; CEP83 (BioGRID) [PMID 33961781]; CLK2 (IntAct/BioGRID) [PMID 28514442, 33961781]; CNBP (IntAct/BioGRID) [PMID 28514442, 33961781]; CUL1 (BioGRID) [PMID 21145461]; DDX18 (BioGRID) [PMID 24981860]; DGCR8 (IntAct/BioGRID) [PMID 28514442, 33961781]; DIMT1 (BioGRID) [PMID 27684187]; DOCK3 (IntAct/BioGRID) [PMID 32203420]; EPHA1 (IntAct/BioGRID) [PMID 35384245]; EPHB4 (IntAct/BioGRID) [PMID 35384245]; ESR1 (IntAct/BioGRID) [PMID 31527615]; FBL (IntAct/BioGRID) [PMID 29568061]; FBXW7 (BioGRID) [PMID 33658012]; GATA3 (BioGRID) [PMID 18338249]; GDI1 (IntAct/BioGRID) [PMID 26496610]; GMNN (BioGRID) [PMID 16924111]; GNL2 (BioGRID) [PMID 24981860].
REPIN1 interacts with H2BC5 (BioGRID) [PMID 24981860]; HADHB (BioGRID) [PMID 24981860]; HDAC1 (BioGRID) [PMID 16540471]; HDAC2 (BioGRID) [PMID 16540471]; HDAC3 (BioGRID) [PMID 16924111]; HDLBP (BioGRID) [PMID 36244648]; HGS (BioGRID) [PMID 22863883]; HNF4A (BIND) [PMID 14988562]; HNRNPC (BioGRID) [PMID 33961781]; IPO7 (BioGRID) [PMID 33961781]; IPO8 (IntAct/BioGRID) [PMID 26496610, 28514442, 33961781]; KCTD17 (IntAct/BioGRID) [PMID 26186194, 28514442, 33961781]; KCTD2 (IntAct/BioGRID) [PMID 28514442, 33961781]; KCTD5 (BioGRID) [PMID 33961781]; KIFC1 (BioGRID) [PMID 24981860]; KRR1 (BioGRID) [PMID 24981860]; LARP7 (BioGRID) [PMID 33961781]; LDHD (IntAct/BioGRID) [PMID 26496610]; LDLRAD1 (BioGRID) [PMID 33961781]; LTBP2 (BioGRID) [PMID 33961781]; MATN4 (BioGRID) [PMID 33961781]; MRPS10 (BioGRID) [PMID 24981860]; MRPS14 (BioGRID) [PMID 24981860]; MRPS7 (BioGRID) [PMID 24981860]; MYBBP1A (BioGRID) [PMID 24981860].
REPIN1 interacts with MYCBP (BioGRID) [PMID 22863883]; MYCN (BioGRID) [PMID 35013218]; NEK9 (BioGRID) [PMID 22863883]; NME8 (IntAct/BioGRID) [PMID 28514442, 33961781]; NONO (BioGRID) [PMID 31815296]; NOP16 (BioGRID) [PMID 24981860]; NOP53 (BioGRID) [PMID 33961781]; NOTCH2 (BioGRID) [PMID 33961781]; OGT (BioGRID) [PMID 32994395]; PARP1 (BioGRID) [PMID 35013556]; PCBP1 (BioGRID) [PMID 27684187]; PCM1 (BioGRID) [PMID 33961781]; PDLIM7 (IntAct/BioGRID) [PMID 26496610]; PHB1 (BioGRID) [PMID 27025967]; PLEKHA4 (BioGRID) [PMID 31091453]; PNMA8A (BioGRID) [PMID 33961781]; POLA2 (BioGRID) [PMID 22863883]; POTEB (IntAct) [PMID 28514442]; POTEB2 (BioGRID) [PMID 28514442, 33961781]; PPAN (BioGRID) [PMID 24981860]; PPP1CC (BioGRID) [PMID 22863883]; PPP2R2C (IntAct/BioGRID) [PMID 26186194, 28514442, 33961781]; PRKN (BioGRID) [PMID 35509820]; PRKRA (BioGRID) [PMID 33961781]; RAF1 (BioGRID) [PMID 36244648].
REPIN1 interacts with RALY (BioGRID) [PMID 33961781]; RBM15B (IntAct/BioGRID) [PMID 28514442, 33961781]; RBM4B (BioGRID) [PMID 26186194, 33961781]; RET (BioGRID) [PMID 33961781]; REXO4 (BioGRID) [PMID 24981860]; RIOK1 (BioGRID) [PMID 21081503]; RNF113A (BioGRID) [PMID 35819319]; RNF2 (BioGRID) [PMID 24457600]; RNF4 (BioGRID) [PMID 29180619]; RPL11 (BioGRID) [PMID 33961781]; RPL13A (BioGRID) [PMID 24981860]; RPL27 (BioGRID) [PMID 24981860]; RPL3 (BioGRID) [PMID 33961781]; RPL35 (BioGRID) [PMID 24981860]; RPL7A (BioGRID) [PMID 24981860]; RPL7L1 (BioGRID) [PMID 24981860]; RPLP0 (BioGRID) [PMID 33961781]; RPS2 (BioGRID) [PMID 26186194]; RPS27L (BioGRID) [PMID 24981860]; RPS6 (IntAct/BioGRID) [PMID 29568061]; RRP1B (BioGRID) [PMID 24981860]; SET (IntAct/BioGRID) [PMID 24981860, 28514442, 32296183, 33961781]; SNRPD2 (BioGRID) [PMID 22863883]; SRP14 (BioGRID) [PMID 24981860]; SURF6 (BioGRID) [PMID 33961781].
REPIN1 interacts with SUZ12 (BioGRID) [PMID 24457600]; TBX5 (BioGRID) [PMID 35182466]; TERF2 (BioGRID) [PMID 20811636]; TFAM (BioGRID) [PMID 24981860]; TOP3B (BioGRID) [PMID 35748872]; TRIM23 (BioGRID) [PMID 33961781]; TRIM67 (BioGRID) [PMID 36215168]; TUBGCP5 (BioGRID) [PMID 33961781]; WDR46 (BioGRID) [PMID 24981860]; ZBTB47 (BioGRID) [PMID 33961781]; ZNF512 (BioGRID) [PMID 24981860]; ZNF672 (IntAct/BioGRID) [PMID 28514442, 33961781]; ZRANB1 (BioGRID) [PMID 35944360].